# cytotoxic T cell degranulation

Organism: Mus musculus
Source: Gene Ontology annotations
Aspect: biological process
Evidence codes: IEA electronic annotation; IMP mutant phenotype; ISO sequence orthology; ISS sequence or structural similarity

The regulated exocytosis of secretory granules containing preformed mediators such as perforin and granzymes by a cytotoxic T cell.

Genes annotated directly (5):
- Stxbp2 (syntaxin binding protein 2): involved in, ISS; IEA; ISO
- Rab27a (RAB27A, member RAS oncogene family): acts upstream of or within, IMP PMID:11266473
- Vamp8 (vesicle-associated membrane protein 8): involved in, ISS; ISO
- Snap23 (synaptosomal-associated protein 23): involved in, ISS; IEA; ISO
- Stx11 (syntaxin 11): acts upstream of or within, IMP (occurs in cytotoxic T cell) PMID:23042080; IMP (occurs in cytotoxic T cell) PMID:23190531 | involved in, ISS; IEA; ISO

Identifier: GO:0043316
Synonyms: cytotoxic T cell granule exocytosis; cytotoxic T lymphocyte degranulation; cytotoxic T lymphocyte granule exocytosis; cytotoxic T-cell degranulation; cytotoxic T-cell granule exocytosis; cytotoxic T-lymphocyte degranulation
Parent terms: is a leukocyte degranulation; part of T cell mediated cytotoxicity; part of T cell activation involved in immune response
